Organism: Homo sapiens
Source: GenCC gene-disease validity submissions

Genes (1):
- RFXANK (regulatory factor X associated ankyrin containing protein): strong (autosomal recessive, PanelApp Australia) PMID:12618906

Disease: MHC class II deficiency 2
Identifier: MONDO:0971013
